# H3K9me3 astrocyte hg19

Organism: Homo sapiens
Source: Enrichr library ENCODE Histone Modifications 2015
Set type: genes marked by a histone modification in a cell type, from ChIP-seq
Resource: http://genome.ucsc.edu/ENCODE/downloads.html

Genes (2000):
A1BG, A1BG-AS1, AACSP1, ABCC12, ABHD17B, ABHD17C, ACADM, ACAN, ACOT12, ACP6, ACSM4, ACTA1, ACTB, ACTBL2, ACTG1, ACTL8, ACTN2, ACYP2, ADAM12, ADAMTS1, ADAMTS2, ADAMTS20, ADAMTS5, ADAMTSL1, ADAMTSL2,
ADAMTSL3, ADAP1, ADARB2, ADARB2-AS1, ADCY7, ADCY8, ADGRA3, ADGRD1, ADGRD2, ADGRE1, ADGRE4P, ADORA2A-AS1, ADRA1A, ADRA2A, ADRA2C, AFG3L1P, AGAP1, AGBL1, AGGF1, AIF1L, AIMP1, AIP, AJM1, AKNAD1, AKR1E2,
ALDH1A2, ALDH4A1, ALDOB, ALG6, ALPL, ALX3, ALX4, AMBP, AMIGO1, AMN, AMN1, AMOTL1, AMOTL2, ANKRD13C, ANKRD13C-DT, ANKRD26P1, ANKRD26P3, ANKRD30B, ANKRD33B, ANKRD54, ANP32B, ANTXR1, ANXA2P3, AOC1, APLNR,
APOA5, APRG1, ARFGAP3, ARFGEF3, ARFIP1, ARHGAP25, ARHGAP31, ARHGAP39, ARHGEF40, ARHGEF7, ARK2C, ARL5C, ARMC3, ARMH4, ARPP19, ARX, ASB2, ASIC2, ASMT, ATF4, ATG7, ATL1, ATOH1, ATOH8, ATP12A,
ATP4B, ATP5MC2, ATP6V0B, ATP6V1C2, ATP8A2, ATP9B, ATXN7L3B, AVPR1A, AVPR1B, B3GALT6, B4GALNT3, BAALC-AS2, BARHL1, BARHL2, BARX2, BCL10, BCL11B, BCORP1, BCRP2, BDNF, BHLHE22, BHLHE41, BICD2, BICDL2, BIRC8,
BLMH, BMF, BNC2, BOD1L2, BRD1, BTBD7, BTC, BTF3P11, BTN1A1, BTNL8, C10orf71, C10orf88, C10orf90, C15orf40, C16orf82, C16orf90, C16orf95, C17orf100, C17orf107, C1orf74, C1orf87, C1QL4, C1QTNF2, C1RL-AS1, C2CD2,
C2CD4B, C2CD4D, C3orf70, C3orf80, C3P1, C8orf58, C8orf74, CABIN1, CABP5, CACNG1, CACNG3, CACNG4, CACNG5, CALML4, CALY, CAMK1G, CAMK2B, CAPN13, CAPN2, CAPN3, CAPN8, CAPN9, CARD10, CARMIL3, CARTPT,
CASC16, CASP2, CBR1, CBX4, CBY3, CCBE1, CCDC166, CCDC174, CCDC177, CCDC184, CCDC82, CCDC86, CCDC87, CCIN, CCL19, CCL21, CCL27, CCR7, CCS, CCT8L2, CD14, CD1B, CD1E, CD24, CD300A,
CD302, CD7, CDC27, CDC50B, CDC50CP, CDH11, CDIN1, CDIP1, CDK10, CDK5R2, CDKN1C, CDKN2A, CDKN2B, CDPF1, CDX4, CECR3, CECR7, CELF3, CENPBD1P, CEP41, CEP43, CEP63, CEP78, CER1, CERS5,
CFAP157, CFAP70, CFAP90, CFAP92, CFL1, CHD2, CHEK2P2, CHGA, CHMP3, CHODL, CHRDL2, CHRNE, CHURC1, CIDEB, CIMIP4, CIMIP6, CIPC, CKLF-CMTM1, CLDN16, CLDN23, CLMB, CLOCK, CLSTN2, CLTCL1, CMA1,
CMSS1, CNOT12, CNP, COG2, COL23A1, COL25A1, COX7C, CPEB4, CPLX2, CPLX4, CPXM1, CR2, CRABP1, CRACDL, CRISP2, CRMP1, CRYBA4, CSF2RA, CSNK1A1L, CSNK2A1, CST13P, CST2, CSTF2, CT62, CTAGE1,
CTDSPL, CTNNAL1, CTNNB1, CTSG, CTSLP8, CTSV, CTTNBP2NL, CTXN3, CWH43, CXorf51A, CXorf51B, CYB561D1, CYP1A1, CYP1A2, CYP26B1, CYP46A1, CYP4F11, CYP4F12, CYP4F35P, CYTH4, CYYR1, DAB1, DAOA, DCAF17, DCAF4L2,
DCHS1, DCHS2, DCLK1, DCLK3, DCTN3, DDAH1, DDX17, DDX19B, DDX3Y, DEFA4, DEFA5, DEFA6, DEFB118, DEFB119, DEFB135, DEGS2, DESI2, DHCR7, DHRS1, DHX40, DIO3, DIRAS3, DISP3, DLGAP2, DLGAP5,
DLK1, DLX1, DLX6, DLX6-AS1, DMAC2L, DMRT1, DMRT2, DMRT3, DNAAF5, DNAH5, DNAH8, DNAH9, DNAI1, DNAL4, DNLZ, DNM1, DNM3OS, DORIP1, DPP10, DRD5, DSC3, DSCR9, DSE, DUSP10, DUSP22,
DUSP23, EBF2, EBLN3P, ECRG4, EDAR, EDF1, EDN1, EDN2, EDN3, EEF2, EEPD1, EGFL6, EGFLAM, EHD2, EIF2AK4, EIF3IP1, EIF4A2, EIF4E, EIF4E1B, EIF5A2, EIPR1, ELAC2, ELFN1, ELP1, EMG1,
EML1, EMP1, EMX1, EMX2, EMX2OS, ENC1, ENDOV, ENHO, ENTHD1, ENTPD4, ENTREP1, EOMES, ERI3, ERICH1, ERICH6B, ERMP1, ERO1B, ERRFI1, ESRP1, ESRRB, ESRRG, ESYT3, EVX1, EVX2, EWSR1,
EXOC3L2, EXOC3L4, EYA4, FAAH, FAAH2, FABP6, FAM110C, FAM163A, FAM174B, FAM181A-AS1, FAM181B, FAM194C, FAM225A, FAM241B, FANK1, FAT4, FATE1, FBLL1, FBXO10, FBXO21, FBXO31, FBXO32, FBXO39, FEM1C, FERD3L,
FERMT2, FGF5, FGF6, FHAD1, FHL2, FKBP2, FLJ21408, FLJ25758, FLJ31662, FLJ32063, FLJ35024, FLJ35282, FLJ36000, FLJ36777, FLJ45079, FLJ45513, FLJ46257, FLT1, FMC1, FMN1, FN1, FN3K, FNDC5, FOLR3, FOS,
FOXA2, FOXD2-AS1, FOXD3, FOXG1, FOXI3, FOXO3B, FOXR2, FREM3, FRG1BP, FRG2C, FRMPD1, FSCB, FSHB, FSHR, FSIP1, FUCA2, FXN, FYN, FZD1, FZD2, FZD9, G6PC1, GAB4, GABRG2, GADD45B,
GADL1, GALC, GALNT14, GALR1, GALR2, GAN, GAS7, GASK1A, GATA4, GATB, GATM, GBX2, GCC1, GCK, GDA, GDAP2, GFI1, GFI1B, GFRA4, GGACT, GHSR, GIMAP1, GIMAP1-GIMAP5, GIMAP4, GIMAP6,
GIMAP7, GJA10, GJB4, GJB5, GJC3, GJD2, GKN2, GLB1L3, GLIS1, GLS2, GLT6D1, GNA13, GNA14, GNAQ, GNAT2, GNB5, GNG10, GNG12, GNG4, GNL3L, GNLY, GNPAT, GOLGA5, GP1BB, GPC2,
GPR101, GPR12, GPR141, GPR143, GPR180, GPR183, GPR25, GPR26, GPR37, GPR39, GPR50, GPR68, GPR78, GPR87, GPR88, GREB1, GREM1, GRHL2, GRIN1, GRIN3A, GRM6, GRP, GSC2, GSS, GTF2A1,
GTPBP6, GUCA2A, GUCA2B, GUCY2D, GUSBP10, GZMH, H1-1, H1-6, H3C1, HAO2, HAPLN4, HARS1, HBM, HCN4, HDAC7, HDGFL1, HECA, HEMGN, HERPUD2, HES6, HHIPL1, HIF1A, HINT2, HLA-DPB2, HLF,
HLTF, HLX, HNF1B, HOTTIP, HOXA11-AS, HOXA5, HOXB13, HOXB6, HOXC10, HOXC11, HOXC12, HOXC13, HOXD8, HPVC1, HSD11B1, HSPA2, HTR1D, ID2B, IFFO2, IFNA1, IFNA2, IFNA4, IFNA5, IFNA6, IFNA7,
IFNA8, IFNB1, IFNW1, IFT27, IFT88, IGFBPL1, IGFL4, IGFN1, IGSF9B, IKZF3, IL10RA, IL10RB, IL11RA, IL22RA1, IL22RA2, IL33R, IL36R, IL3RA, IL9R, IMPDH2, INTS14, IQGAP1, IQSEC1, ISX, ITGB2,
JAKMIP1, JAKMIP3, JDP2, JRKL, KAZN, KBTBD6, KBTBD7, KCNA10, KCNA3, KCNB2, KCNC2, KCND2, KCNG3, KCNH4, KCNQ1, KCNS2, KDF1, KDM3A, KDM3B, KHSRP, KIF2B, KIR2DL1, KIR3DX1, KIRREL3, KISS1,
KL, KLC3, KLF14, KLF15, KLHL35, KLHL40, KLHL9, KLK13, KLK9, KLRC1, KREMEN1, KRTAP10-10, KRTAP10-4, KRTAP10-9, KRTAP12-1, KRTAP12-2, KRTAP12-3, KRTAP12-4, KRTAP13-3, KRTAP19-1, KRTAP19-2, KRTAP19-3, KRTAP19-5, KRTAP19-6, KRTAP19-7,
KRTAP19-8, KRTAP20-1, KRTAP21-2, KRTAP22-1, KRTAP22-2, KRTAP27-1, KRTAP4-6, KRTAP5-9, KRTAP6-1, KRTAP7-1, KRTAP8-1, KRTAP9-4, KRTAP9-9, KSR1, L1TD1, L3MBTL2, L3MBTL4, LACTB, LARGE1, LARP6, LARS2, LAYN, LBX1, LBX1-AS1, LCE2C,
LCE2D, LCE3A, LCE3B, LCE3D, LCE3E, LCE5A, LCMT2, LCN8, LGI1, LGI2, LGI3, LGR5, LHFPL2, LHFPL3, LILRA1, LINC00028, LINC00052, LINC00102, LINC00174, LINC00261, LINC00304, LINC00323, LINC00470, LINC00588, LINC00670,
LINC00921, LINC00951, LINC01121, LINC01446, LINC02145, LINC03103, LINGO1, LMTK3, LNX1, LNX2, LOC100124692, LOC100128023, LOC100128164, LOC100128252, LOC100128675, LOC100128714, LOC100128787, LOC100128788, LOC100128946, LOC100129055, LOC100129520, LOC100130155, LOC100130557, LOC100130581, LOC100130700,
LOC100130950, LOC100131176, LOC100131366, LOC100131496, LOC100132111, LOC100132273, LOC100132781, LOC100133311, LOC100134259, LOC100190938, LOC100270679, LOC100270746, LOC100272217, LOC100289511, LOC100292680, LOC100379224, LOC100499194, LOC100500773, LOC100505536, LOC100505715, LOC100505746, LOC100505795, LOC100505964, LOC100506012, LOC100506033,
LOC100506050, LOC100506085, LOC100506178, LOC100506195, LOC100506305, LOC100506384, LOC100506730, LOC100506810, LOC100506835, LOC100506888, LOC100506895, LOC100507055, LOC100507096, LOC100507178, LOC100507205, LOC100507351, LOC100507377, LOC100507391, LOC100507600, LOC100526771, LOC100631378, LOC100652768, LOC100859930, LOC116437, LOC145663,
LOC146481, LOC147093, LOC147670, LOC147804, LOC148696, LOC255025, LOC255512, LOC255654, LOC283624, LOC283731, LOC283738, LOC283761, LOC284788, LOC284798, LOC284801, LOC285084, LOC285484, LOC285593, LOC285889, LOC286083, LOC286184, LOC286359, LOC286367, LOC286370, LOC339788,
LOC339807, LOC339822, LOC339894, LOC375196, LOC386758, LOC387647, LOC388387, LOC388499, LOC388942, LOC388946, LOC399708, LOC400680, LOC401109, LOC401177, LOC401320, LOC401463, LOC402160, LOC440173, LOC440518, LOC440900, LOC441601, LOC441666, LOC642236, LOC643802, LOC645166,
LOC645949, LOC646626, LOC646627, LOC647107, LOC648691, LOC648740, LOC649395, LOC650226, LOC653486, LOC728558, LOC728716, LOC728724, LOC728752, LOC728758, LOC729678, LOC84856, LOC90499, LONRF2, LONRF3, LPA, LRAT, LRFN5, LRRC4, LRRC71, LRRC74A,
LRRK1, LRRN2, LSM14B, LTBP2, LUC7L2, LY6H, LY75, LY75-CD302, LY86, LYPD3, LYRM7, LYVE1, LZTFL1, MAB21L1, MACROD2, MAFA, MAFF, MAGEB16, MAGEE2, MAMDC2, MAN2A1, MAP10, MAP7D2, MAPDA, MAPKBP1,
MARK2P9, MAS1, MBIP, MCC, MCF2L, MCIDAS, MCL1, MCOLN2, MCOLN3, MED19, MED31, MEGF9, MEI1, MEIOC, MEOX1, MEOX2, MEPE, MESP1, MEST, MESTIT1, METTL21C, METTL8, MGA, MGAT3, MGC12916,
MGC27382, MIER2, MIF, MIF-AS1, MILR1, MIR100HG, MIR101-2, MIR105-1, MIR105-2, MIR1179, MIR1185-1, MIR1185-2, MIR124-2, MIR1247, MIR1260A, MIR127, MIR1284, MIR129-1, MIR129-2, MIR1301, MIR136, MIR1469, MIR17HG, MIR196A2, MIR196B,
MIR199A2, MIR2116, MIR216A, MIR218-2, MIR23B, MIR23C, MIR27B, MIR2909, MIR296, MIR299, MIR300, MIR3064, MIR3074, MIR31, MIR3117, MIR3125, MIR3126, MIR3131, MIR3134, MIR3142, MIR3147, MIR3148, MIR3150A, MIR3150B, MIR3151,
MIR3152, MIR3153, MIR3167, MIR3170, MIR3173, MIR3177, MIR3182, MIR3185, MIR3194, MIR31HG, MIR3201, MIR323B, MIR335, MIR337, MIR3612, MIR3663, MIR3667HG, MIR3690, MIR381, MIR3928, MIR3939, MIR3960, MIR3977, MIR4253, MIR4254,
MIR4255, MIR4260, MIR4262, MIR4265, MIR4266, MIR4272, MIR4273, MIR4274, MIR4277, MIR4278, MIR4281, MIR4287, MIR4289, MIR4290, MIR4291, MIR4297, MIR4299, MIR4301, MIR4303, MIR4307, MIR431, MIR432, MIR433, MIR4420, MIR4457,
MIR4471, MIR4480, MIR4534, MIR4645, MIR4675, MIR4685, MIR4698, MIR4729, MIR4738, MIR4750, MIR4762, MIR4778, MIR495, MIR504, MIR5047, MIR506, MIR507, MIR510, MIR518C, MIR519B, MIR521-2, MIR524, MIR525, MIR526B, MIR543,
MIR548AI, MIR548AN, MIR548F4, MIR548F5, MIR548Y, MIR570, MIR658, MIR663A, MIR663B, MIR767, MIRLET7B, MIRLET7BHG, MIRLET7D, MIRLET7I, MIS12, MIS18BP1, MKRN3, MLC1, MLLT10P1, MLNR, MMP8, MMP9, MOV10L1, MOXD2P, MPEG1,
MPZL1, MPZL3, MRFAP1L1, MRGPRE, MRGPRX1, MRPS14, MRPS24, MRPS27, MS4A3, MSL3B, MSX1, MT1F, MTERF1, MTFP1, MTMR1, MTMR7, MTX3, MUSK, MXRA5, MYEOV, MYF5, MYF6, MYH2, MYH7B, MYO10,
MYO19, MYO1H, MYRIP, MYSM1, MYZAP, NAA16, NAA35, NAP1L6P, NAPSB, NAT16, NAXD, NBPF10, NCBP1, NCMAP, NCR2, NDUFA13, NDUFA6, NEDD4, NEDD9, NEFH, NEFM, NEK6, NEK7, NEO1, NEURL1B,
NEUROD1, NEUROG2, NFX1, NGDN, NHLH2, NHLRC1, NIBAN1, NID1, NIPAL2, NIPAL3, NIPAL4, NKAPL, NKX2-2, NKX2-3, NKX6-1, NLRC3, NLRC5, NLRP10, NLRP13, NLRP3, NLRP5, NLRP8, NMBR, NME6, NMU,
NNMT, NOA1, NOD2, NOL6, NOP9, NOS3, NOTO, NOX5, NOXRED1, NPAS3, NPAS4, NPFFR1, NPNT, NPTX1, NPTX2, NPTXR, NR1I3, NR2E1, NRBF2, NRSN2, NT5C1A, NTMT2, NTPCR, NUAK2, NUCKS1,
NUP210P1, NUP58, NWD2, NXPH4, OAS1, OAS3, OGN, OLFM4, OLIG1, OMD, OPN1SW, OR10AD1, OR10G2, OR10H2, OR10H3, OR10H4, OR10J1, OR10J3, OR10K1, OR10K2, OR10Q1, OR10R2, OR10W1, OR10X1, OR13G1,
OR14A16, OR14C36, OR14I1, OR1A1, OR1D2, OR1G1, OR1J1, OR1J2, OR1J4, OR1K1, OR1L1, OR1L3, OR1L4, OR1L6, OR1L8, OR1N1, OR1N2, OR1Q1, OR2A12, OR2AT4, OR2C1, OR2C3, OR2F2, OR2G2, OR2G3,
OR2G6, OR2J2, OR2L13, OR2L1P, OR2M1P, OR2M2, OR2S2, OR2T1, OR2T10, OR2T11, OR2T4, OR2T6, OR2V2, OR2W3, OR2W5, OR2Y1, OR2Z1, OR3A1, OR3A2, OR3A4P, OR4A16, OR4C11, OR4C15, OR4C16, OR4C6,
OR4D5, OR4K13, OR4K14, OR4K15, OR4K17, OR4K5, OR4M1, OR4S1, OR4X1, OR4X2, OR51F1, OR51F2, OR51I2, OR51M1, OR51Q1, OR52B4, OR52R1, OR56A5, OR5AS1, OR5C1, OR5D13, OR5J2, OR5P2, OR5W2, OR6F1,
OR6P1, OR6Q1, OR6T1, OR6Y1, OR8I2, OR8U1, OR8U8, OR9G1, OR9G9, OSGEP, OSM, OTOP1, OTOP2, OTP, OXGR1, P2RX2, P2RX5, P2RX5-TAX1BP3, P2RY8, P4HA2, PABPC4L, PABPN1, PAPLN, PAPOLB, PAPPA2,
PAQR9, PAR4, PARP6, PARS2, PARVA, PARVB, PAX1, PAX2, PAX3, PAX4, PAX5, PAX6, PAX7, PAX8, PAX9, PAXX, PC, PCDH8, PCDHA12, PCDHA2, PCDHA5, PCDHA7, PCDHA8, PCDHA9, PCDHB10,
PCDHB12, PCDHB13, PCDHB14, PCDHB18P, PCDHB3, PCDHB8, PCDHB9, PCDHGA11, PCDHGA12, PCDHGA5, PCDHGA6, PCDHGB1, PCDHGB3, PCDHGB5, PCDHGB6, PCDHGB8P, PCP4L1, PCSK1, PCSK9, PDE4B, PDE9A, PDGFB, PDPK1, PDZRN4, PECAM1,
PEG10, PEG3-AS1, PENK, PEX26, PFN3, PGBD1, PGBD5, PGBP, PGK2, PGLYRP3, PGLYRP4, PGR, PHB1, PHB2, PHETA2, PHF20, PHF2P1, PHLDB2, PHPT1, PI4K2B, PIAS1, PIBF1, PICK1, PIEZO2, PIGW,
PIGZ, PIP5KL1, PITPNC1, PIWIL1, PJA2, PKDREJ, PKHD1, PKNOX2, PLAAT5, PLAU, PLD4, PLEKHA5, PLEKHA6, PLEKHD1, PLEKHG4B, PLK5, PLPP6, PLPP7, PM20D1, PML, PNLIPRP1, PNMA8B, PNOC, PODXL2, POLE4,
POM121L12, PON3, POTEA, POTEH, POU4F1, POU4F3, PPARA, PPCDC, PPCS, PPDPF, PPIC, PPIE, PPP2R2C, PRAC1, PRAC2, PRAME, PRDM12, PRDM2, PRDM6, PREX1, PRKACG, PRKAR1B, PRLH, PRLHR, PRMT8,
PROB1, PROCA1, PROKR1, PROM1, PRPH, PRR23C, PRR5, PRRC2B, PRSS38, PRUNE2, PSAT1, PSD2, PTCHD3, PTGDR, PTGER2, PTGR1, PTGS1, PTOV1, PTPRF, PTPRG, PTPRN2, PTPRT, PURPL, PVALB, PXDN,
PYDC1, PYGO1, PYGO2, QRFP, RAB4A, RACGAP1P1, RAD51C, RALGPS1, RAMAC, RAMP2, RANBP17, RAPGEF5, RASL10A, RBAK-RBAKDN, RBM11, RBM15B, RBM44, RBMY1A3P, RBMY1F, RBMY2EP, RBMY2FP, RBMY3AP, RBP1, RBPJ, RBPMS2,
RC3H2, RCL1, RCN1, RCN2, RD3, RDH13, REG1A, REG1B, REG1CP, REG3A, REG3G, REG4, REREP3, RFLNA, RGCC, RGMA, RGS22, RHBDD1, RHBDD3, RIBC2, RIIAD1, RIMS4, RIPK3, RLN1, RLN2,
RNF113B, RNF130, RNF185, RNF222, RNF32, RNF32-DT, ROCK1P1, RPA2, RPF1, RPL10, RPL12, RPL14, RPL23AP32, RPL31, RPL35, RPL38, RPLP1, RPP30, RPS6KA2, RPS6KA4, RPS6KA5, RPS6KC1, RPS7P5, RPTOR, RPUSD2,
RRP1, RSRC1, RTCB, RTL1, RTL10, RTL5, RUSC2, RYR2, S100A10, SALL2, SART3, SATB2, SATL1, SAXO6, SCARNA12, SCGB1C1, SCGB2B2, SCMH1, SCN4B, SCN5A, SCO1, SCO2, SCOC, SCRT1, SCTR,
SCUBE3, SDE2, SDF4, SDHAF3, SDHB, SDK2, SDR42E1, SEC61A1, SEC61B, SEC62, SECISBP2L, SELENOM, SELENOS, SELPLG, SENP8, SEPHS2, SERPINA12, SEZ6, SFI1, SFRP2, SFSWAP, SGCE, SGPP2, SGSM1, SGTA,
SH2D3C, SH3RF1, SH3RF2, SH3RF3, SHANK3, SHE, SHISA3, SHISA8, SHISAL1, SHISAL2A, SIGLEC12, SIGLEC5, SIGMAR1, SIRAL2, SIRPB2, SIX2, SKOR1, SLC10A1, SLC10A4, SLC13A5, SLC15A1, SLC16A8, SLC18A3, SLC22A25, SLC25A24,
SLC25A37, SLC25A3P1, SLC25A48, SLC26A10P, SLC26A9, SLC27A2, SLC2A9, SLC30A2, SLC30A3, SLC32A1, SLC35D3, SLC40A1, SLC45A2, SLC46A2, SLC5A1, SLC66A1LP, SLC6A11, SLC6A18, SLC6A4, SLC6A5, SLC7A14, SLED1, SLFN11, SLFN12, SLFNL1,
SLITRK3, SLX4, SMAD6, SMAP2, SMC1B, SMCO1, SMCP, SMCR8, SMTNL2, SNAI2, SNCB, SND1, SNORA31, SNORA59A, SNORA59B, SNORA65, SNORA70, SNORA70G, SNORA71D, SNORA80A, SNORA81, SNORA84, SNORD114-30, SNORD114-31, SNORD115-23,
SNORD115-24, SNORD115-25, SNORD115-26, SNORD115-27, SNORD116-25, SNORD116-26, SNORD116-27, SNORD116-5, SNORD12, SNORD12B, SNORD2, SNORD36A, SNORD36B, SNORD36C, SNORD37, SNORD49A, SNORD50A, SNORD50B, SNORD65, SNORD83A, SNORD83B, SNORD91A, SNORD91B, SNRPB2, SNTN,
SNX16, SNX18, SNX19, SNX29P2, SNX30, SNX32, SNX33, SOWAHA, SOX1, SOX30, SP140L, SP4, SP6, SP7, SPACA3, SPAG6, SPAM1, SPATA13, SPATA19, SPATA31C1, SPATA31C2, SPATA31D1, SPATA31D3, SPATA31D4, SPATA31D5P,
SPATA31H1, SPATA41, SPATA42, SPESP1, SPHAR, SPINT1, SPRR1A, SPRR3, SPRY3, SPSB2, SPSB4, SPTBN5, SRPRB, SRSF5, SRXN1, SRY, SSRP1, SSTR1, SSX2IP, ST14, ST8SIA2, ST8SIA3, ST8SIA6, STAG3, STK17A,
STK25, STK38L, STPG1, STRA6, STRA8, STT3B, STXBP1, STYXL2, SUCO, SUMO3, SV2B, SVEP1, SYN2, SYPL2, SYT10, SYT13, TACR1, TACR3, TACSTD2, TAF7, TAFA1, TAFA2, TANGO2, TAOK2, TARM1,
TAS1R2, TAS1R3, TASOR, TASOR2, TBC1D3, TBC1D30, TBC1D3F, TBCK, TBX22, TBXT, TDRP, TEX14, TEX22, TEX9, TFAP2B, TFF1, TFF2, TFG, TFIP11, TGFB1I1, TGFBR2, THEM4, THOP1, THY1, TIAL1,
TIFAB, TIGD4, TIGD7, TIMD4, TLR2, TLX1, TLX1NB, TLX2, TM4SF18, TM6SF1, TMBIM4, TMC1, TMC3, TMCO5A, TMED1, TMED3, TMEFF1, TMEM108, TMEM176A, TMEM176B, TMEM185B, TMEM221, TMEM225, TMEM229B, TMEM252,
TMEM272, TMEM38B, TMEM51-AS1, TMEM89, TMEM8B, TMPRSS12, TMPRSS2, TMPRSS3, TMPRSS4, TMPRSS5, TMPRSS6, TMX2, TMX2-CTNND1, TNFSF11, TNFSF9, TNIP1, TNK1, TNNI1, TNP1, TNS4, TOLLIP, TOMM20L, TOP3A, TOX, TOX2,
TPM1, TPRXL, TPTE2, TRAK1, TRAM1L1, TRAPPC12, TRH, TRIM36, TRIM4, TRIM44, TRIM52, TRIM59, TRIM71, TRIML2, TSLIG2, TSPYL1, TSPYL4, TSPYL5, TSSK1B, TSSK6, TTC9, TTYH1, TUBA8, TUBB8, TUBGCP3,
TUBGCP4, TXLNGY, TYMP, TYRO3P, UBASH3A, UBE2NL, UBE2Q1, UBE2QL1, UBE2S, UBE4A, UBQLNL, UCN, UGCG, UGT1A6, UNC13C, UNCX, UNK, UPB1, UPF3A, UQCC2, URAD, USH1G, USP43, USP9Y, UTP25,
UTY, VAMP3, VANGL2, VCPKMT, VGLL2, VN1R5, VPS18, VRK1, VTCN1, VWA3B, WDR3, WFDC1, WNK2, WNT1, WNT10B, WNT2, WNT3, WNT4, WRNIP1, XAF1, XPA, XPC, YBX3P1, YIPF7, YPEL3,
YTHDC2, YWHAH, YWHAH-AS1, ZACN, ZAR1, ZCCHC7, ZFHX2, ZFP28, ZFP30, ZFP36L1, ZFP82, ZFP90, ZFR2, ZFYVE28, ZIC1, ZIC2, ZIC3, ZIC5, ZMAT2, ZMAT4, ZMYND15, ZNF133, ZNF135, ZNF137P, ZNF140,
ZNF2, ZNF226, ZNF229, ZNF256, ZNF264, ZNF280B, ZNF280C, ZNF32, ZNF321P, ZNF331, ZNF436-AS1, ZNF454, ZNF471, ZNF506, ZNF512B, ZNF542P, ZNF558, ZNF582, ZNF583, ZNF586, ZNF594, ZNF610, ZNF614, ZNF615, ZNF667,
ZNF676, ZNF679, ZNF683, ZNF7, ZNF717, ZNF732, ZNF735, ZNF737, ZNF738, ZNF746, ZNF749, ZNF75A, ZNF761, ZNF763, ZNF772, ZNF773, ZNF776, ZNF781, ZNF782, ZNF788P, ZNF790, ZNF792, ZNF793, ZNF799, ZNF8,
ZNF808, ZNF813, ZNF814, ZNF816, ZNF829, ZNF833P, ZNF835, ZNF836, ZNF84, ZNF841, ZNF844, ZNF845, ZNF850, ZNF860, ZNF875, ZNF879, ZNF880, ZNF883, ZNF90, ZNFX1, ZPBP2, ZSCAN12P1, ZSCAN21, ZSCAN29, ZSWIM7
